microRNA set: Bace1
Species: Mus musculus
Database: miEAA, miRTarBase mature

microRNAs (24):
- mmu-miR-1195
- mmu-miR-129-5p
- mmu-miR-186-5p
- mmu-miR-195a-5p
- mmu-miR-204-5p
- mmu-miR-211-5p
- mmu-miR-298-5p
- mmu-miR-29a-3p
- mmu-miR-29b-3p
- mmu-miR-29c-3p
- mmu-miR-3089-5p
- mmu-miR-328-3p
- mmu-miR-339-5p
- mmu-miR-343
- mmu-miR-3473c
- mmu-miR-377-3p
- mmu-miR-3970
- mmu-miR-466f-3p
- mmu-miR-466q
- mmu-miR-467f
- mmu-miR-669c-3p
- mmu-miR-672-3p
- mmu-miR-7b-5p
- mmu-miR-874-3p
